Organism: Homo sapiens
Source: Probes & Drugs

Targets (15):
- BTK (Bruton tyrosine kinase): covalent; biochemical pActivity 6.1
- JAK3 (Janus kinase 3): inhibitor; covalent; biochemical pActivity 8.32
- ERBB4 (erb-b2 receptor tyrosine kinase 4): covalent
- PDGFRB (platelet derived growth factor receptor beta): covalent
- ITK (IL2 inducible T cell kinase): covalent; biochemical pActivity 5.97
- JAK2 (Janus kinase 2): biochemical pActivity 5.98
- TYK2 (tyrosine kinase 2): covalent
- TTK (TTK protein kinase): covalent; biochemical pActivity 7.31
- SGK1 (serum/glucocorticoid regulated kinase 1): covalent
- TXK (TXK tyrosine kinase): biochemical pActivity 7.44
- EGFR (epidermal growth factor receptor): covalent; biochemical pActivity 6.39
- PTK2 (protein tyrosine kinase 2): covalent
- FLT3 (fms related receptor tyrosine kinase 3): covalent; biochemical pActivity 7.89
- JAK1 (Janus kinase 1): covalent; biochemical pActivity 6.05
- BLK (BLK proto-oncogene, Src family tyrosine kinase): covalent; biochemical pActivity 6.8

Compound: TL6-144
